# ZC3H14

Organism: Homo sapiens
Source: miEAA, miRTarBase mature

microRNAs (6):
hsa-miR-4274, hsa-miR-4524a-5p, hsa-miR-4524b-5p, hsa-miR-374b-3p, hsa-miR-769-5p, hsa-miR-4519
